Organism: Homo sapiens
Source: PathWhiz, Enrichment Map gene sets

Genes (47):
ABCC8, ABCC9, ADRB1, ALG10B, ATP1A1, ATP1A2, ATP1A3, ATP1A4, ATP1B1, ATP1B2, ATP1B3, ATP1B4, ATP2A2, CACNA1C, CACNA1G, CACNA1H, CACNA2D2, CACNB1, CHRM2, DLG1, FXYD2, HCN4, KCNA5, KCND3, KCNE1,
KCNE2, KCNH2, KCNIP2, KCNJ11, KCNJ2, KCNJ3, KCNJ4, KCNJ5, KCNJ8, KCNK1, KCNQ1, PLN, PRKACA, PRKAR1A, RYR2, SCN5A, SLC8A1, SNTA1, SNTB1, SNTB2, TPM1, TPM2

Pathway: Dobutamine Action Pathway
Identifier: PW000639
